Organism: Mus musculus
Source: TFLink, small- and large-scale evidence

Targets (13):
- Dmp1 (dentin matrix protein 1)
- Hif1a (hypoxia inducible factor 1, alpha subunit)
- Relb (Relb proto-oncogene, NFKB subunit)
- Sh2d3c (SH2 domain containing 3C)
- Dmtf1 (cyclin D binding myb like transcription factor 1)
- Rel (Rel proto-oncogene, NFKB subunit)
- Snd1 (staphylococcal nuclease and tudor domain containing 1)
- Il23a (interleukin 23, alpha subunit p19)
- Myc (Myc proto-oncogene, bHLH transcription factor)
- Hes1 (hes family bHLH transcription factor 1)
- Csf2 (colony stimulating factor 2 (granulocyte-macrophage))
- Ccnd1 (cyclin D1)
- Chat (choline O-acetyltransferase)

Transcription factor: Nfkb2 (nuclear factor of kappa light polypeptide gene enhancer in B cells 2, p49/p100)
